Organism: Xenopus tropicalis
Source: Gene Ontology annotations
Aspect: molecular function
Evidence codes: IBA biological aspect of ancestor; IEA electronic annotation; ISS sequence or structural similarity

Genes annotated directly (2):
- sirt5 (sirtuin 5): enables, IEA; ISS
- sirt7 (sirtuin 7): enables, IBA

GO term: protein-succinyllysine desuccinylase activity
Catalysis of the reaction: N(6)-succinyl-L-lysyl-[protein] + NAD+ + H2O = 2''-O-succinyl-ADP-D-ribose + nicotinamide + L-lysyl-[protein].
Identifier: GO:0036055
Synonyms: peptidyl-succinyllysine desuccinylase activity
Parent terms: is a NAD-dependent protein lysine deacylase activity
